# positive regulation of tendon cell differentiation

Organism: Rattus norvegicus
Source: Gene Ontology annotations
Aspect: biological process
Evidence codes: IMP mutant phenotype; ISO sequence orthology; ISS sequence or structural similarity

Any process that activates or increases the frequency, rate or extent of tendon cell differentiation.

Genes annotated directly (3):
- Lrrc32 (leucine rich repeat containing 32): involved in, IMP PMID:35934780
- Nr5a2 (nuclear receptor subfamily 5, group A, member 2): involved in, ISS; ISO
- Gdf7 (growth differentiation factor 7): involved in, ISO

Identifier: GO:2001051
Synonyms: positive regulation of muscle attachment cell differentiation
Parent terms: is a positive regulation of cell differentiation; is a regulation of tendon cell differentiation
Regulates: positively regulates tendon cell differentiation
